Organism: Mus musculus
Source: Alliance of Genome Resources disease annotations
Evidence codes: IEA electronic annotation

Associated genes (1):
- Lrp5 (low density lipoprotein receptor-related protein 5): implicated via orthology, IEA based on LRP5 (Hsa)

Disease: polycystic liver disease 4
A liver disease characterized by adult-onset of liver cysts arising from the bile duct epithelium that has material basis in heterozygous mutation in the LRP5 gene on chromosome 11q13.
Identifier: DOID:0060977
Synonyms: PCLD4; polycystic liver disease 4 with or without kidney cysts
Parent terms: is a polycystic liver disease
